Curated gene-disease associations, DisGeNET
Organism: Homo sapiens

Spinal Cord Diseases: MTHFR, ADA, APP
Spinal Muscular Atrophies of Childhood: SMN1, SMN2, DYNC1H1
Spinal Muscular Atrophy, Childhood, Proximal, Autosomal Dominant: DYNC1H1
Spinal Muscular Atrophy, Distal, Autosomal Recessive, 4: PLEKHG5
Spinal Muscular Atrophy, Distal, X-Linked 3: ATP7A
Spinal Muscular Atrophy, Proximal, Adult, Autosomal Dominant: VAPB
Spinal muscular atrophy 4: SMN1
Spinal muscular atrophy with respiratory distress type 2: LAS1L
Spinocerebellar Ataxia 10: ATXN10
Spinocerebellar Ataxia 12: PPP2R2B
Spinocerebellar Degeneration: SIL1
Spinocerebellar ataxia 13: KCNC3
Spinocerebellar ataxia 14: PRKCG, SPTBN2
Spinocerebellar ataxia 19: KCND3
Spinocerebellar ataxia 25: SCA25
Spinocerebellar ataxia 30: SCA30
Spinocerebellar ataxia 36: NOP56
Spinocerebellar ataxia type 38: ELOVL5
Spinocerebellar ataxia type 40: CCDC88C
Splenic Diseases: AHR, CYP1A2, TLX1
Splenic Hypoplasia: RPSA, NKX2-5
Splenic Neoplasms: HRAS
Split hand foot deformity 1: DLX6, SEM1
Split-Hand-Foot Malformation With Long Bone Deficiency 1: BHLHA9
Split-Hand-Foot Malformation With Sensorineural Hearing Loss: DLX5, DLX6, BHLHA9
Spondylarthritis: RUNX2
Spondylo-Megaepiphyseal-Metaphyseal Dysplasia: NKX3-2
Spondylo-ocular syndrome: XYLT2
Spondylocheirodysplasia, Ehlers-Danlos Syndrome-Like: SLC39A13
Spondyloenchondrodysplasia: ACP5
Spondyloepimetaphyseal Dysplasia With Abnormal Dentition: SLC39A13
Spondyloepimetaphyseal Dysplasia With Joint Laxity: B3GALT6, EXOC6B
Spondyloepimetaphyseal Dysplasia, Aggrecan Type: ACAN
Spondyloepimetaphyseal Dysplasia, Matrilin-3 Related: MATN3
Spondyloepimetaphyseal Dysplasia, Missouri Type: MMP13
Spondyloepimetaphyseal Dysplasia, Pakistani Type: PAPSS2
Spondyloepimetaphyseal Dysplasia, Shohat Type: DDRGK1
Spondyloepimetaphyseal Dysplasia, X-Linked: BGN
Spondyloepimetaphyseal dysplasia with multiple dislocations: KIF22
Spondyloepimetaphyseal dysplasia, Genevieve type: NANS
